GOBP_CELL_MORPHOGENESIS_INVOLVED_IN_NEURON_DIFFERENTIATION
Homo sapiens, MSigDB 2026.2.Hs, GO biological process

cell morphogenesis involved in neuron differentiation

Exact source: GO:0048667

Members (461):
ROBO1, TNR, CHRNA3, FBXW8, DPYSL5, TBC1D24, NRXN1, SEMA3D, EFNB1, ARHGAP33, MCF2, SEMA4F, LRP4, ULK2, PGRMC1, RPS6KA5, EFNA3, CELSR1, LLGL1, MAG, ZDHHC17, SOS1, EFNA2, PTK7, EDNRA,
RTN4R, GPRASP3, NOTCH1, PDZD7, NPTX1, LHX1, L1CAM, ABI3, LMO4, ADNP, CELSR2, PTPRM, ARHGEF40, PAK2, TAOK2, TRIM46, CSF1R, BSG, KIF5C, VASP, CNTNAP1, ABITRAM, MAPK8IP2, ARHGEF25, SEMA4B,
OTX2, APP, LRRK2, CELSR3, NRDC, THY1, ISL2, KIF21A, KIF1A, MYCBP2, ISLR2, SEMA3F, SIPA1L1, PTCH1, CAPRIN1, SLC30A1, CDHR1, SLIT3, DAG1, PARD3, GLI2, CXCL12, ARHGAP4, UNC5B, KLF7,
NFASC, CHRNA7, NEDD4, NGEF, RAB21, PTPRO, SLITRK3, PAK1, PHACTR1, NTN3, SLITRK4, METRN, NLGN3, DTNBP1, VIM, MAP1B, DVL1, NTNG1, PLXNB1, USP33, MT3, FARP1, TMEM216, ROBO4, MEF2C,
POU4F2, NPTN, PAX2, SPAST, PRKCQ, LZTS1, PTPRD, CTTN, GORASP1, SEMA4D, TRAK2, EDN1, FZD4, RB1, SEMA6B, GAP43, DIP2B, POTEF, RET, NOVA2, RNF6, DRD2, PPP1R8, SEMA3A, ANAPC2,
NECTIN1, EMB, CTNND2, SEMA3E, EPHB2, C9orf72, OLFM1, CCK, S100B, CAPRIN2, NCAM1, ALCAM, FAT4, NTNG2, EFNA5, ARC, WNT7A, LYPLA2, HECW2, PRICKLE1, STK11, NTN1, NRCAM, MAP1S, RIC1,
MAP6, APLP2, LRP8, PLXNB2, CDH2, LRRC4C, TUBB3, FLRT3, OBSL1, FEZ2, SLC9A6, HECW1, SRCIN1, RAC3, TANC2, REST, WASL, ACTL8, FOXB1, EPHB3, SHANK3, SEMA5B, SLITRK5, TUBB2B, SEMA6C,
MYPN, TRIO, DSCAML1, BMPR2, EPHA4, MACF1, CDHR2, FGFR2, TNIK, NEXN, SLITRK1, NTRK2, UNK, MFSD2A, RAB8A, PTEN, STAU2, WHRN, BCL11A, PHOX2B, MYO3B, B4GALT5, PPP3CB, TPRN, YWHAH,
ACTB, ULK1, PLXNA3, KALRN, PTPRJ, DLG4, FYN, GDI1, FZD3, COBL, NFIB, NRXN3, EPHA3, NEDD4L, WNT7B, EPHA8, PTK2, TENM3, ADGRB3, SOD1, SHH, DIP2A, ACTG1, MEF2A, KIFBP,
SEMA3B, MYOT, PRKCA, TRAK1, SHOX2, PARD6B, TRPV2, MINK1, PTN, MAPRE3, SPTBN4, DOCK10, NEFH, EPHA5, CUL7, GFRA3, TMEM106B, GSK3B, SEMA4C, EFHC2, SCN11A, ZNF365, DRAXIN, RAB10, EDN3,
SCN1B, ANKRD27, BAIAP2, GDNF, BRSK1, ISL1, MAP2, SIN3A, OPHN1, NOTCH3, USP9X, RAB3A, POTEJ, NRP1, SEMA4G, PALLD, SKIL, RTN4, SMO, POTEKP, CHRNB2, S100A6, SULT4A1, ANK3, CDK5R1,
NPR2, BOC, POTEI, DBN1, PLXNB3, SSNA1, APLP1, WNT5A, AUTS2, BLOC1S6, SLIT1, YTHDF1, CYFIP1, ARK2C, SHANK1, CHODL, ABL1, CNTN1, DSCAM, PITPNA, SZT2, CTNNA2, EFNB2, SDC2, LHX9,
UNC5A, PRKG1, PDLIM5, RYK, ENAH, GOLGA4, CDKL5, SIAH1, EEF2K, ZFYVE27, CHN1, PLA2G10, KIAA1755, PTPRH, PAFAH1B1, FEZ1, PLXNC1, SMN1, MARK2, SEMA6D, TIAM1, LZTS3, NRP2, EFNB3, SEMA4A,
EPHB1, LGR6, NTRK1, PPFIA2, AMIGO1, TSKU, B4GALT6, SMURF1, CYFIP2, NSMF, APBB1, NEO1, ADGRB1, CUX1, DCC, ZDHHC15, TENM2, STXBP1, LIMK1, PTPRS, APOE, ADAM17, MAP1A, KIF13B, LGI1,
AFG3L2, HMCN2, CNTN4, PLEKHG4, CFL1, ATOH7, TENM4, EPHA10, PLS1, MEGF8, SHTN1, GRM5, SEMA7A, ROBO2, POTEE, TRPC5, PLXND1, SARM1, EFNA4, CDH1, ATL1, IGF2BP1, CNTN6, PLXNA4, EFNA1,
CLASP2, BDNF, IGSF9, SPP1, SLIT2, KIAA0319, EDN2, KNDC1, PLPPR4, VANGL2, RUFY3, DHX36, POU4F1, CNTN2, CLRN2, TENM1, IL1RAPL1, ARHGAP35, NLGN1, ECE1, FGF8, ROBO3, CDC42, FGF13, CDKL3,
ARMCX5-GPRASP2, DCLK1, NTN4, SEMA3G, CFAP418, DCHS2, SEMA3C, DOCK7, TWF2, RAPGEF2, JUP, ANKRD24, SMN2, ARHGAP32, SPG11, PARP6, EPHA7, ABI2, BTBD3, RELN, ANOS1, C12orf57, CUX2, PLEKHG4B, PAK3,
EPHB6, TIAM2, EVL, SS18L1, CDK5R2, NUMBL, DNM2, CAMK2B, RAP2A, ARHGAP44, ISLR, VEGFA, ADCY10, KCTD12, CDK5, ACTBL2, MAP3K13, TBCD, NELL2, RAC1, BRSK2, SEMA5A, UNC5C, NOTCH2, SMAD3,
DISC1, ITGA4, STRC, MAPT, UNC5D, RGMA, CNTN5, EPHA6, SLITRK2, SEMA6A, SLITRK6
